Organism: Mus musculus
Source: Mouse Genome Informatics, Mammalian Phenotype annotations of single-gene genotypes

Genes whose perturbation gives this phenotype (1):
- Cftr (CF transmembrane conductance regulator): Cftr<tm1Unc>/Cftr<tm1Unc> PMID:1380723

Further genes annotated to more specific terms (1):
- Fgf10 (fibroblast growth factor 10)

Phenotype: abnormal trachea gland morphology
any structural anomaly of the tubuloacinar seromucous glands located principally in the submucosa of the trachea whose excretory ducts pass through the lamina propria to the tracheal lumen; they secrete mucus, lysozyme, defensins, and other agents that help protect the lungs from particles and infectious agents; in the mouse, they are restricted to the upper trachea, more specifically to the regions between the first few cartilage rings, with the precise distribution depending on genetic background
Identifier: MP:0013494
Synonyms: abnormal glandula trachealis morphology; abnormal glandulae tracheales morphology; abnormal trachea submucosal gland morphology; abnormal tracheal gland morphology
Parent terms: is a abnormal trachea submucosa morphology; is a abnormal submucosal gland morphology
Child terms with annotated genes: decreased trachea gland number (1)
